progressive familial intrahepatic cholestasis 2
Saccharomyces cerevisiae S288C, Alliance of Genome Resources disease annotations

A progressive familial intrahepatic cholestasis characterized by autosomal recessive inheritance that has material basis in mutation in the ABCB11 gene on chromosome 2q31.

Identifier: DOID:0070222
Synonyms: BSEP deficiency; PFIC2; progressive familial intrahepatic cholestasis type 2
Parent terms: is a autosomal recessive disease; is a progressive familial intrahepatic cholestasis
Evidence codes: IEA electronic annotation

Associated genes (1):
- STE6 (ATP-binding cassette a-factor transporter STE6): implicated via orthology, IEA based on ABCB11 (Hsa)
